PMC5417597-pone.0176679.s008.xlsx-MLL-TINT Vs control-Unnamed 1 KMT2A
Homo sapiens, Enrichr library Rummagene transcription factors

Study: PMC5417597
Set type: gene sets mined from supplementary tables of open-access papers
Resource: https://rummagene.com/

Genes (702):
CX3CR1, SUMO3, INSR, NOTCH4, NFKBIA, TRPC3, TNFSF12-TNFSF13, FOXD1, CASP2, PITX2, DKK3, AICDA, MAPK1, AGER, TNC, GLI2, TCF7, PIK3R1, ANGPT2, KRAS, GH2, SFTPA2, KLF6, CLU, IFNB1,
PSEN1, TRPV4, IGFBP4, HOXB5, GAB1, DLL1, MSLN, JUN, IL6R, SDHA, SOX4, ASXL1, THRB, IGF2, GCLC, DVL2, FOXF1, SUFU, SOX2, CREB1, ERBB4, CORT, PTGER4, TLR3, ADGRF5,
WT1, NAT8B, TLR9, TGFB2, IFNA1, RUVBL2, LRPAP1, TCF4, IFNA5, GPD1, FOLR1, BMI1, WNT1, STAT1, IL1B, COL18A1, H2AX, PRKCB, MAP2K3, BACH2, GATA4, BDNF, AR, IFNL3, BCL6,
HINT1, STX2, MYRF, SPI1, IFNL2, BTG2, IDH1, SIX5, TGFB1, STAT5A, DPP4, PRKCD, NUMB, RELA, IL5, POU5F1B, EIF4G2, MYOCD, ATXN7, ZEB1, DPH5, FOSL1, WNT3A, CST5, GABPA,
ATF1, MYD88, PLAG1, CDKN2A, FAM3B, NTRK1, ITGB1, BTNL2, HIC1, STK11, IL13, PRKCE, OGA, COMMD3-BMI1, SRF, HLX, NGF, MYOC, TGFBR1, GGA3, MYH11, ACOX1, DDX20, MTPN, FGF10,
EDN1, PSG3, DCN, ADIPOQ, BACE1, PLP1, ABCG1, IFNA16, DOT1L, ESR1, CEACAM6, FOSB, LRP1, GH1, PSG9, KLF3, COMMD1, LRAT, CSNK1E, GMNN, NODAL, IFNA10, THBS1, LRP6, CHRFAM7A,
GLI1, HNRNPA2B1, STAT3, IRAK4, SMO, KDM2B, EFNB2, IDH2, NCAM1, JDP2, FOXA2, TFAP2B, RARG, ATF5, MAP3K7, UGDH, ADIPOR1, SPRY4, HOXC9, PRKAG3, RPS6KB1, PKN1, LEPR, KCNIP2, NKX2-3,
SIRT1, IL15, NME1, SMARCA4, BRD2, IFNL1, BMP2, BMP7, TLR4, KCNK9, FCGR2B, PRKCI, LIMA1, PSG4, GNA15, FAS, NFIX, CTDNEP1, DOCK8, TGFBR2, S100A8, CEBPE, HMGA1, TNFSF10, TNFSF12,
IL36A, MET, IRF1, MAP2K4, GLI3, TAC1, CEBPB, NKX2-1, TREM1, DHH, PON1, CDH11, NOD2, CD70, TP53, SGCG, RPS6KA4, OSM, PDE3A, ABCA1, TNFRSF1B, MYBBP1A, RAF1, ELK3, OTX2,
CDX2, NAT8, SPRY1, PAF1, AGTR1, NR3C2, MAP3K8, PLAT, ARNT, ITGA3, CSH2, IFNA6, POU5F1, PRL, JAG2, JAK2, SEMA3F, SOX10, TGFB3, SPHK1, PRKACB, IKZF1, EIF2AK2, USP2, TMSB4X,
FOXO1, MAPK13, RARA, CGA, F2R, EIF2AK3, SFTPA1, CCR6, SREBF1, MAPK14, LTBR, HOXB9, SPIB, LIF, TTN, HP, IFNA21, RELB, IL1A, CCL18, AMER1, GNB1, PELP1, ITGAV, TNFRSF1A,
CEACAM5, KSR1, EPHB1, ADORA2A, GGA1, IFNA4, IFNA2, PSEN2, SAA2, HPR, CLEC11A, CIP2A, MEOX2, NRTN, ADAM21, IRF7, IFNA7, NFATC2, CD28, DAB2IP, MYCN, ERG, MAPK7, RTN3, TLR2,
VEGFA, EHF, SASH1, ETS1, TSC1, SUMO2, BRCA1, MECP2, CCL3L3, DUSP1, TP73, CYP1A1, PAX3, PLCG1, MAPK12, TAB1, APBB1, PRNP, FGF7, HGF, RNF2, HOXA13, HOXA5, KDM3A, F2,
XDH, EMD, CHADL, NANOGP1, EFNA3, IFNAR2, TSC22D1, NR1I2, ZNF217, EFNA5, HDAC2, PTGS1, ESR2, CSF1, PSG1, ELF4, CACNA1C, APOE, PTH, IDO1, CSF2, CEBPA, TXN, MSC, MAP2K6,
E2F3, ZIC2, HMOX1, EGF, WNT5A, VEGFB, WIF1, XPC, NFATC1, KDM5B, TIMP1, NBEAL2, AKIRIN2, LGALS3, AHR, IRF2, INHBA, DGCR8, IL36R, IFNA17, IFNA13, IL18, CXCR4, DECR1, TGFA,
ABCA4, TRIM54, AREG, SMAD4, SOS1, SLC2A1, NOTCH1, HPSE, BMP4, RHO, HRAS, KLF4, CBX7, SKI, HNF1B, CXCR2, CEACAM1, TRAF3, ZNF24, KISS1, ATP2A2, CD38, ENTPD1, IFNG, ALK,
CCL3, ADAMTS12, PTN, EPHB4, RPA1, TET2, STK40, CCR5, FOXO3, IRF5, NPPA, DICER1, SP1, CSF3, MAPK9, PIM2, RALA, FBXO32, APP, GAPDH, PTGS2, CNR1, CDX1, EPAS1, GNA13,
PRDM16, F3, EGFR, CHRM4, FBLN2, LCN2, CSH1, GNB2, FYN, SAA1, ARHGDIG, CAV1, MBNL1, DKK1, CXCL12, GDF2, IL1R1, FBN1, EIF2AK4, C5, ATP8A2, RCE1, HDAC6, RDH8, TPTEP2-CSNK1E,
KLF2, PAX5, CHUK, RETNLB, NEUROG1, FZD9, JUNB, SOD1, ECSIT, CRP, TNFSF11, SOX3, NMNAT1, TICAM1, STAT6, CSF1R, CDH1, PGR, HOXB4, TRAF2, CYLD, ECE1, FOXM1, S100A6, MAML1,
ANXA1, NFIB, PTGES3, GNB3, ASXL2, ERBB2, SMTNL1, YES1, PGF, EZH2, UPF2, FGF1, LDLR, IL6, PSG6, IRS1, IFNAR1, EPO, EXT1, IFNA14, FCGR2C, FOXL1, GAB4, ITM2B, IL36G,
MEF2A, RBPJ, HNF4A, ATM, CCN2, BRCA2, ERBB3, DNMT1, CD40, SAMSN1, BMPR2, IGF1, ARRB2, C3AR1, SIAH2, IKBKE, HEY1, ITGA6, S100A9, FBXW7, BARX2, GDNF, ELF3, CCK, IPMK,
NOG, CCR9, RXRA, LEP, CD40LG, CBX5, NR4A1, HOXD10, PTPN1, RET, HDAC4, HDAC3, CCL3L1, ABL1, ATXN3, NOS2, HDAC10, ABCB4, CAPN3, NAMPT, INSIG1, GNRH1, SP3, CD44, SURF1,
NFKB2, MDC1, CLDN7, IL11RA, KCTD11, TPM3, DYSF, MAPK8, PIM1, FOXL2, RUNX2, TP63, STAT4, IL4, EFNA2, POR, IRF3, INHA, VCAN, THRA, IL10RA, ATF3, EP300, MRTFA, PMP22,
NRG1, NANOG, TBK1, MLH1, CST3, FOXC2, HOXA10, NEK7, GAB2, ROCK1, NR3C1, SHH, DMD, TWIST1, USF1, SNW1, INHBC, IL10, SPDEF, RAC2, TERF2IP, MED28, TIMP3, IKBKB, HOXC8,
MUC1, SMAD7, HIRA, FCGR2A, CSHL1, GDF15, FOXF2, HRG, NFKB1, CREBBP, BIRC3, AKT1, CDH4, MAX, PROC, PLAU, CCL2, HIF1A, ADAM10, NEDD9, MMP8, ITGA5, INS, PPP3CA, RBP4,
CCN1, EFNA4, SPHK2, MKNK1, CDC73, HEY2, GDF9, HEXIM1, FZD8, TSC2, MBD3, LMNB1, MAPKAPK2, NANOGP8, FGFR2, LIPE, SLC25A13, MMP1, FOS, CAPNS1, UBA1, CHRNA7, HOXC6, MAD2L1, NPC2,
MAP3K1, CTNNB1, BMP6, SOX1, FGF2, TLR7, CNOT7, APLP2, VIPR1, REL, CYP1B1, ATN1, RPS6KA5, CD53, BGN, MEF2C, IL36B, IKBKG, GFRA2, SBDS, PSG8, AGT, KAT2B, IL12A, ATF2,
KMT2A, RBFOX2, TNF, GATA6, MACROH2A1, EGR1, PSG7, LGALS1, HUWE1, ENTPD2, RASSF1, FH, FOXA1, SMAD3, NRG2, APEX1, TRIM24, STAT2, DRD1, FKBP8, HOXD9, MAP2K7, PDLIM2, LAMC1, CEACAM7,
IL27, IFNA8
